Organism: Homo sapiens
Source: Enrichr library Orphanet Augmented 2021
Set type: genes associated with a disease
Resource: http://www.orphadata.org/

Genes (101):
- AC018755
- ADGRG3 (adhesion G protein-coupled receptor G3)
- AHSP (alpha hemoglobin stabilizing protein)
- APOBR (apolipoprotein B receptor)
- AZU1 (azurocidin 1)
- BPI (bactericidal permeability increasing protein)
- BST1 (bone marrow stromal cell antigen 1)
- C11orf21 (chromosome 11 open reading frame 21)
- C19orf38 (chromosome 19 open reading frame 38)
- C1orf162 (chromosome 1 open reading frame 162)
- C3orf86P (chromosome 3 open reading frame 86, pseudogene)
- CAMP (cathelicidin antimicrobial peptide)
- CCR2 (C-C motif chemokine receptor 2)
- CD244 (CD244 molecule)
- CD300C (CD300c molecule)
- CD300LB (CD300 molecule like family member b)
- CD300LF (CD300 molecule like family member f)
- CD33 (CD33 molecule)
- CEACAM3 (CEA cell adhesion molecule 3)
- CEACAM4 (CEA cell adhesion molecule 4)
- CEBPE (CCAAT enhancer binding protein epsilon)
- CFD (complement factor D)
- CFP (complement factor properdin)
- CLC (Charcot-Leyden crystal galectin)
- CLEC12A (C-type lectin domain family 12 member A)
- CLEC12B (C-type lectin domain family 12 member B)
- CSF3R (colony stimulating factor 3 receptor)
- CST7 (cystatin F)
- CTSG (cathepsin G)
- CXCR2 (C-X-C motif chemokine receptor 2)
- DEFA1 (defensin alpha 1)
- DEFA1B (defensin alpha 1B)
- DEFA3 (defensin alpha 3)
- DEFA4 (defensin alpha 4)
- DOK3 (docking protein 3)
- ELANE (elastase, neutrophil expressed)
- FCER1G (Fc epsilon receptor Ig)
- FCGR1A (Fc gamma receptor Ia)
- FCGR1CP (Fc gamma receptor Ic, pseudogene)
- FCN1 (ficolin 1)
- FES (FES proto-oncogene, tyrosine kinase)
- FLT3 (fms related receptor tyrosine kinase 3)
- FPR2 (formyl peptide receptor 2)
- FUT7 (fucosyltransferase 7)
- GAPT (GRB2 binding adaptor protein, transmembrane)
- GP9 (glycoprotein IX platelet)
- HBM (hemoglobin subunit mu)
- HCK (HCK proto-oncogene, Src family tyrosine kinase)
- HK3 (hexokinase 3)
- LAIR1 (leukocyte associated immunoglobulin like receptor 1)
- LAT2 (linker for activation of T cells family member 2)
- LGALS12 (galectin 12)
- LILRA1 (leukocyte immunoglobulin like receptor A1)
- LILRA2 (leukocyte immunoglobulin like receptor A2)
- LILRB2 (leukocyte immunoglobulin like receptor B2)
- LRRC25 (leucine rich repeat containing 25)
- LST1 (leukocyte specific transcript 1)
- LYL1 (LYL1 basic helix-loop-helix family member)
- MCEMP1 (mast cell expressed membrane protein 1)
- MMP8 (matrix metallopeptidase 8)
- MNDA (myeloid cell nuclear differentiation antigen)
- MPO (myeloperoxidase)
- MS4A3 (membrane spanning 4-domains A3)
- MYO1F (myosin IF)
- NCF1B (neutrophil cytosolic factor 1B (pseudogene))
- NCF1C (neutrophil cytosolic factor 1C (pseudogene))
- NCF4 (neutrophil cytosolic factor 4)
- NFAM1 (NFAT activating protein with ITAM motif 1)
- NFE2 (nuclear factor, erythroid 2)
- NKG7 (natural killer cell granule protein 7)
- OSCAR (osteoclast associated Ig-like receptor)
- P2RX1 (purinergic receptor P2X 1)
- PADI4 (peptidyl arginine deiminase 4)
- PEAK3 (PEAK family member 3)
- PGLYRP1 (peptidoglycan recognition protein 1)
- PRAM1 (PML-RARA regulated adaptor molecule 1)
- PROK2 (prokineticin 2)
- PRSS57 (serine protease 57)
- PRTN3 (proteinase 3)
- RAB44 (RAB44, member RAS oncogene family)
- RASGRP4 (RAS guanyl releasing protein 4)
- RETN (resistin)
- RGS18 (regulator of G protein signaling 18)
- RNASE2 (ribonuclease A family member 2)
- RNASE3 (ribonuclease A family member 3)
- S100A12 (S100 calcium binding protein A12)
- S100A8 (S100 calcium binding protein A8)
- SIGLEC22P (sialic acid binding Ig like lectin 22, pseudogene)
- SIGLEC5 (sialic acid binding Ig like lectin 5)
- SIGLEC7 (sialic acid binding Ig like lectin 7)
- SIRPB1 (signal regulatory protein beta 1)
- SIRPB2 (signal regulatory protein beta 2)
- SIRPD (signal regulatory protein delta)
- SPI1 (Spi-1 proto-oncogene)
- SPNS3 (SPNS lysolipid transporter 3, sphingosine-1-phosphate (putative))
- TASL (TLR adaptor interacting with endolysosomal SLC15A4)
- TREM1 (triggering receptor expressed on myeloid cells 1)
- TRPC2 (transient receptor potential cation channel subfamily C member 2 (pseudogene))
- TSPAN16 (tetraspanin 16)
- TSPAN32 (tetraspanin 32)
- TYROBP (transmembrane immune signaling adaptor TYROBP)

Gene list: Cyclic neutropenia ORPHA:2686
